# gga-let-7g-5p

Organism: Gallus gallus
Source: miRDB v6.0
Method: targets predicted by MirTarget, scored from 50 to 100; a score above 80 is most likely real

Predicted targets, score 80 to 90 (100):
- CHAC1 (ChaC glutathione specific gamma-glutamylcyclotransferase 1)
- ERCC6 (ERCC excision repair 6, chromatin remodeling factor)
- TRAM2 (translocation associated membrane protein 2)
- GAS7 (growth arrest specific 7)
- MPZL3 (myelin protein zero like 3)
- PDPR (pyruvate dehydrogenase phosphatase regulatory subunit)
- NOL4L (nucleolar protein 4 like)
- HDLBP (high density lipoprotein binding protein)
- GATM (glycine amidinotransferase)
- BTG2 (BTG anti-proliferation factor 2)
- PDZD11 (PDZ domain containing 11)
- NEXMIF (neurite extension and migration factor)
- DMD (dystrophin)
- TMED5 (transmembrane p24 trafficking protein 5)
- DISC1 (disrupted in schizophrenia 1)
- NGF (nerve growth factor)
- ACSL6 (acyl-CoA synthetase long-chain family member 6)
- CCR6 (C-C motif chemokine receptor 6)
- TSC22D2 (TSC22 domain family member 2)
- PCTP (phosphatidylcholine transfer protein)
- WDFY2 (WD repeat and FYVE domain containing 2)
- HOXB1 (homeobox B1)
- STRBP (spermatid perinuclear RNA binding protein)
- SHISA5 (shisa family member 5)
- NECTIN3 (nectin cell adhesion molecule 3)
- CELF4 (CUGBP Elav-like family member 4)
- NKD1 (naked cuticle homolog 1)
- SLF2 (SMC5-SMC6 complex localization factor 2)
- USP38 (ubiquitin specific peptidase 38)
- WNK4 (WNK lysine deficient protein kinase 4)
- TASOR (transcription activation suppressor)
- PLCXD1 (phosphatidylinositol specific phospholipase C X domain containing 1)
- CA5A (carbonic anhydrase 5A)
- FGF6 (fibroblast growth factor 6)
- MYCN (v-myc avian myelocytomatosis viral oncogene neuroblastoma derived homolog)
- COL24A1 (collagen type XXIV alpha 1 chain)
- FIGNL2 (fidgetin like 2)
- ZNF710 (zinc finger protein 710)
- CDIN1 (CDAN1 interacting nuclease 1)
- DCUN1D3 (defective in cullin neddylation 1 domain containing 3)
- ADAM22 (ADAM metallopeptidase domain 22)
- GPCPD1 (glycerophosphocholine phosphodiesterase 1)
- UHRF2 (ubiquitin like with PHD and ring finger domains 2)
- AGAP1 (ArfGAP with GTPase domain, ankyrin repeat and PH domain 1)
- SEC24C (SEC24 homolog C, COPII coat complex component)
- ONECUT3 (one cut homeobox 3)
- COL4A6 (collagen type IV alpha 6 chain)
- FRMD4B (FERM domain containing 4B)
- PAPPA (pappalysin 1)
- RAB38 (RAB38, member RAS oncogene family)
- ZFYVE26 (zinc finger FYVE-type containing 26)
- NRAS (neuroblastoma RAS viral oncogene homolog)
- MAP3K1 (mitogen-activated protein kinase kinase kinase 1)
- EDN1 (endothelin 1)
- TTC39B (tetratricopeptide repeat domain 39B)
- SLC35D3 (solute carrier family 35 member D3)
- KDM3A (lysine demethylase 3A)
- PIGA (phosphatidylinositol glycan anchor biosynthesis class A)
- SLC6A1 (solute carrier family 6 member 1)
- FNIP2 (folliculin interacting protein 2)
- MAP4K4 (mitogen-activated protein kinase kinase kinase kinase 4)
- SEC14L1 (SEC14 like lipid binding 1)
- LBH (LBH regulator of WNT signaling pathway)
- KLHL9 (kelch like family member 9)
- ADRB2 (adrenoceptor beta 2)
- TLCD5D (TLC domain containing 5D)
- PCGF3 (polycomb group ring finger 3)
- PLAGL2 (PLAG1 like zinc finger 2)
- TPGS2 (tubulin polyglutamylase complex subunit 2)
- LBR (lamin B receptor)
- TMEM74 (transmembrane protein 74)
- CADM2 (cell adhesion molecule 2)
- SEMA4G (semaphorin 4G)
- TBKBP1 (TBK1 binding protein 1)
- METTL4 (methyltransferase like 4)
- BEGAIN (brain enriched guanylate kinase associated)
- RCN1 (reticulocalbin 1)
- ABCC5 (ATP binding cassette subfamily C member 5)
- POGLUT1 (protein O-glucosyltransferase 1)
- LGR4 (leucine rich repeat containing G protein-coupled receptor 4)
- EPHA4 (EPH receptor A4)
- RBMS1 (RNA binding motif single stranded interacting protein 1)
- OSBPL3 (oxysterol binding protein like 3)
- PRKAR2A (protein kinase cAMP-dependent type II regulatory subunit alpha)
- PRPF38B (pre-mRNA processing factor 38B)
- MAP4K3 (mitogen-activated protein kinase kinase kinase kinase 3)
- ZC3H3 (zinc finger CCCH-type containing 3)
- CNTRL (centriolin)
- VGLL3 (vestigial like family member 3)
- SOWAHA (sosondowah ankyrin repeat domain family member A)
- SMARCAD1 (SWI/SNF-related, matrix-associated actin-dependent regulator of chromatin, subfamily a, containing DEAD/H box 1)
- ACER2 (alkaline ceramidase 2)
- CEP70 (centrosomal protein 70)
- GALNT1 (polypeptide N-acetylgalactosaminyltransferase 1)
- MGAT4A (alpha-1,3-mannosyl-glycoprotein 4-beta-N-acetylglucosaminyltransferase A)
- SLC10A7 (solute carrier family 10 member 7)
- UHRF1 (ubiquitin like with PHD and ring finger domains 1)
- ARNT2 (aryl hydrocarbon receptor nuclear translocator 2)
- KLF9 (Kruppel like factor 9)
- ABHD17C (abhydrolase domain containing 17C)

Predicted targets, score 90 to 100 (73):
STK40, PRTG, ADAMTS6, TMPRSS2, NR6A1, LRIG3, ARID3C, GNPTAB, GLRX5, KPNA5, KATNBL1, BZW1, DLC1, IL13RA1, DOT1L, DCLRE1C, DAGLA, E2F5, SALL3, PXDN, YOD1, XKR6, GLT1D1, GTF3C6, CPEB1,
COL1A2, UTRN, BCAT1, BACH1, TMEM65, WNT9B, MAPK4, ACER3, ACVR1C, FGD6, B3GNT7, CCNJ, ONECUT2, COL3A1, PBX4, IGF2BP3, CA7, FIGN, SALL4, LIN28B, ZNF326, TGFBR1, VSTM5, INTS6L, KIAA0753,
TNFAIP2, GNG5, IGF2BP2, COL4A2, ABCB9, IGDCC4, STARD13, DDX19, ENTREP2, PLCXD2, PBX3, AKAP6, SLC26A9, AGO4, SFMBT1, HAS2, CDC34, LRIG1, ITGA4, COL4A1, LSM11, IGDCC3, LMLN

Transcript models since retired from RefSeq, score 80 or more (53):
- XM_003640569
- XM_004943633
- XM_015274715
- XM_015275834
- XM_015276045
- XM_015276224
- XM_015277823
- XM_015277824
- XM_015277857
- XM_015277955
- XM_015277959
- XM_015277961
- XM_015277962
- XM_015278277
- XM_015278278
- XM_015278518
- XM_015278520
- XM_015278625
- XM_015278653
- XM_015278743
- XM_015279699
- XM_015280344
- XM_015283110
- XM_015283627
- XM_015284306
- XM_015284307
- XM_015284308
- XM_015284510
- XM_015284511
- XM_015284587
- XM_015285550
- XM_015285551
- XM_015286042
- XM_015286929
- XM_015286930
- XM_015286931
- XM_015286932
- XM_015287788
- XM_015287789
- XM_015287791
- XM_015287792
- XM_015287794
- XM_015289203
- XM_015291495
- XM_015291907
- XM_015291913
- XM_015294823
- XM_015296458
- XM_015299708
- XM_015299865
- XM_015300265
- XM_015301620
- XM_422058
